# hypochondroplasia

Organism: Xenopus tropicalis
Source: Alliance of Genome Resources disease annotations
Evidence codes: IEA electronic annotation

An osteochondrodysplasia that has material basis in mutation in the FGFR3 gene which affects ossification of cartilage and results in short limb dwarfism.

Associated genes (1):
- fgfr3 (fibroblast growth factor receptor 3 (achondroplasia, thanatophoric dwarfism)): implicated via orthology, IEA based on FGFR3 (Hsa), Fgfr3 (Mmu)

Identifier: DOID:0080041
Synonyms: HCH; hypochondrodysplasia
Parent terms: is a autosomal dominant disease; is a osteochondrodysplasia; is a Congenital Limb Deformities; is a Lordosis; is a Dwarfism
